# PMC3044148-pone.0016914.s004.xls-MTOR Meff 2-Unnamed 0 MTOR

Organism: Homo sapiens
Source: Enrichr library Rummagene kinases
Set type: gene sets mined from supplementary tables of open-access papers
Resource: https://rummagene.com/

Genes (69):
PRKAG2, PTEN, TPT1P8, TP63, DDIT4, RPS6KA5, ARNT, CDKN1A, MAPK1, PRKCI, PIK3R1, PIK3C2G, MAP4K3, MDM2, RPS6KA6, TP73, GSK3B, AKT1, TSC1, PDPK2P, PRKAG1, PIK3CA, RHEB, TPT1, PRKAA1,
TP53BP2, PRKAB1, PIK3C2B, IGBP1, RPS6KB2, PIK3C2A, PRKAB2, RPS6KA3, MTOR, RPS6KA1, PPP2CA, PIK3R2, ATM, RPS6KA2, EP300, GADD45G, MLST8, PIK3R5, MAPKAP1, TP53BP1, GADD45B, KAT2B, ERBB2, RICTOR, RPS6KB1,
EIF4EBP2, PIK3R3, PIK3C3, TSC2, PRKAG3, PIK3CD, DDIT4L, AKT1S1, IGBP1C, PIK3CG, PIK3CB, CHEK2, STK11, PIK3R4, PDPK1, RPS6KA4, PRKAA2, TP53, GADD45A

Study: PMC3044148
